Organism: Sus scrofa
Source: Gene Ontology annotations
Aspect: molecular function
Evidence codes: IBA biological aspect of ancestor; IDA direct assay; IEA electronic annotation

Genes annotated directly (1):
- PHPT1: enables, IDA PMID:12383260; IEA; IBA

GO term: protein histidine phosphatase activity
Catalysis of the reaction: protein histidine phosphate + H2O = protein histidine + phosphate.
Identifier: GO:0101006
Parent terms: is a phosphoprotein phosphatase activity; is a hydrolase activity, acting on phosphorus-nitrogen bonds
